Organism: Homo sapiens
Source: MSigDB 2026.2.Hs, Human Phenotype Ontology

Members (11):
- COX16 (cytochrome c oxidase assembly factor COX16)
- PCK1 (phosphoenolpyruvate carboxykinase 1)
- LIPT1 (lipoyltransferase 1)
- PCK2 (phosphoenolpyruvate carboxykinase 2, mitochondrial)
- CA5A (carbonic anhydrase 5A)
- ASL (argininosuccinate lyase)
- ASS1 (argininosuccinate synthase 1)
- GLS (glutaminase)
- SLC7A7 (solute carrier family 7 member 7)
- NAGS (N-acetylglutamate synthase)
- OTC (ornithine transcarbamylase)

Gene set: HP_HYPERGLUTAMINEMIA
Hyperglutaminemia. The concentration of glutamine in the blood circulation is above the upper limit of normal. []
Exact source: HP:0003217
